NCAPH2 (Homo sapiens): relations recorded in MSigDB transcription factor motif sets

NCAPH2 has its expression controlled by CREB1; HIF1A; REPIN1; SP1; YY1; ZBTB14.